Phenotype: signal transduction by p53 class mediator
Species: Danio rerio
Database: ZFIN single-gene phenotypes, by affected structure or process
Description: An intracellular signaling process that is induced by the cell cycle regulator phosphoprotein p53 or an equivalent protein.
Identifier: GO:0072331
Parent terms: is a intracellular signal transduction
Child terms with annotated genes: DNA damage response, signal transduction by p53 class mediator (4); intrinsic apoptotic signaling pathway by p53 class mediator (3)
Aspect: biological process

Genes whose perturbation gives this phenotype (2):
- dkc1 (dyskerin pseudouridine synthase 1): (increased process quality) WT + MO1-dkc1 ZDB-PUB-120203-6
- wdr43 (WD repeat domain 43): (increased process quality) wdr43<tft001/tft001> ZDB-PUB-140410-25

Further genes annotated to more specific terms (6):
aurka, cebpa, ddx18, eftud2, selenoh, tp53
